Organism: Danio rerio
Source: ZFIN single-gene phenotypes, by affected structure or process
Aspect: biological process

Genes whose perturbation gives this phenotype (7):
- fgfr1a (fibroblast growth factor receptor 1a): (increased occurrence) fgfr1a<t2227/t2227> ZDB-PUB-111013-15
- fmr1 (fragile X messenger ribonucleoprotein 1): (process quality) fmr1<hu2787/hu2787> (AB) ZDB-PUB-140513-252
- gja5b (gap junction protein, alpha 5b): (decreased process quality) gja5b<dtq270>; mn0164Gt/+ ZDB-PUB-161007-12
- klc4 (kinesin light chain 4): (decreased process quality) klc4<uw314/uw314> (AB) ZDB-PUB-221018-32
- pomca (proopiomelanocortin a): (decreased occurrence) pomca<ihb410/ihb410> ZDB-PUB-190627-11; (decreased occurrence) pomca<ihb408/ihb408> ZDB-PUB-190627-11
- pycr1a (pyrroline-5-carboxylate reductase 1a): (decreased occurrence) pycr1a<cy51/cy51> (AB) ZDB-PUB-190517-1
- stim2b (stromal interaction molecule 2b): (decreased occurrence) stim2b<waw301/waw301> (AB) ZDB-PUB-200528-3

Further genes annotated to more specific terms (15):
- cnr2 (cannabinoid receptor 2)
- grm8b (glutamate metabotropic receptor 8b)
- slc18a2 (solute carrier family 18 member 2)
- setd5 (SET domain containing 5)
- cln8 (CLN8 transmembrane ER and ERGIC protein)
- per1b (period circadian clock 1b)
- dyrk1aa (dual-specificity tyrosine-(Y)-phosphorylation regulated kinase 1A, a)
- tsc2 (TSC complex subunit 2)
- linc-epb41l4a (linc RNA epb41l4a)
- rfc2 (replication factor C (activator 1) 2)
- adgrl3.1 (adhesion G protein-coupled receptor L3.1)
- pde4d (phosphodiesterase 4D, cAMP-specific)
- nr3c1 (nuclear receptor subfamily 3, group C, member 1 (glucocorticoid receptor))
- lpar3 (lysophosphatidic acid receptor 3)
- oxtra (oxytocin receptor a)

Phenotype: exploration behavior
The specific behavior of an organism in response to a novel environment or stimulus.
Identifier: GO:0035640
Synonyms: exploration behaviour; exploratory behavior; exploratory behaviour
Parent terms: is a behavior
Child terms with annotated genes: locomotory exploration behavior (17)
